phosphotransferase activity, for other substituted phosphate groups
Rattus norvegicus, Gene Ontology annotations

Catalysis of the transfer of a substituted phosphate group, other than diphosphate or nucleotidyl residues, from one compound (donor) to a another (acceptor).

Identifier: GO:0016780
Parent terms: is a transferase activity, transferring phosphorus-containing groups
Child terms with annotated genes: ceramide phosphoethanolamine synthase activity (2); UDP-N-acetylglucosamine-dolichyl-phosphate N-acetylglucosaminephosphotransferase activity (1); UDP-N-acetylglucosamine-lysosomal-enzyme N-acetylglucosaminephosphotransferase activity (3); holo-[acyl-carrier-protein] synthase activity (1); CDP-alcohol phosphatidyltransferase activity (6); phosphatidyltransferase activity (1); sphingomyelin synthase activity (2); 1-alkenyl-2-acylglycerol choline phosphotransferase activity (1); ceramide cholinephosphotransferase activity (2); mannose-ethanolamine phosphotransferase activity (3); L-serine-phosphatidylethanolamine phosphatidyltransferase activity (2); L-serine-phosphatidylcholine phosphatidyltransferase activity (1)
Aspect: molecular function
Evidence codes: IBA biological aspect of ancestor; IEA electronic annotation; ISO sequence orthology

Genes annotated directly (4):
- Fkrp (fukutin related protein): enables, IBA; ISO
- Cept1 (choline/ethanolamine phosphotransferase 1): enables, IEA; ISO
- Fktn (fukutin): enables, ISO
- Chpt1 (choline phosphotransferase 1): enables, IEA; ISO

Genes annotated directly: enables, IEA (7):
- Cdipt (CDP-diacylglycerol--inositol 3-phosphatidyltransferase)
- Crls1 (cardiolipin synthase 1)
- Dpagt1 (dolichyl-phosphate N-acetylglucosaminephosphotransferase 1)
- Samd8 (sterile alpha motif domain containing 8)
- Selenoi (selenoprotein I)
- Sgms1 (sphingomyelin synthase 1)
- Sgms2 (sphingomyelin synthase 2)

Further genes annotated to more specific terms (9):
Aasdhppt, Gnptab, Gnptg, Pgs1, Pigg, Pign, Pigo, Ptdss1, Ptdss2
